GO term: nuclear import signal receptor activity
Species: Dictyostelium discoideum
Database: Gene Ontology annotations
Description: Combining with a nuclear import signal (NIS) on a cargo to be transported, to mediate transport of the cargo through the nuclear pore, from the cytoplasm to the nuclear lumen. The cargo can be either a RNA or a protein.
Identifier: GO:0061608
Parent terms: is a nucleocytoplasmic carrier activity
Aspect: molecular function
Evidence codes: IBA biological aspect of ancestor; IEA electronic annotation

Genes annotated directly (3):
- DDB_G0273149 (hypothetical protein): enables, IEA; IBA
- DDB_G0273595 (hypothetical protein): enables, IEA; IBA
- DDB_G0272318 (hypothetical protein): enables, IEA; IBA

Genes annotated directly: enables, IBA (12):
- cnrP (importin 9)
- DDB_G0269860 (hypothetical protein)
- DDB_G0277993 (hypothetical protein)
- DDB_G0278973 (hypothetical protein)
- DDB_G0279693 (hypothetical protein)
- DDB_G0281747 (OPI10 family protein)
- DDB_G0283745 (armadillo-like helical domain-containing protein)
- DDB_G0291650 (importin subunit beta-3)
- ipo13A (importin 13)
- ipo13B (importin 13)
- ipo4 (importin 4)
- tnpo (hypothetical protein)
